Organism: Homo sapiens
Source: miEAA, miRTarBase mature

microRNAs (6):
hsa-let-7b-5p hsa-miR-34a-5p hsa-miR-137-3p hsa-miR-505-3p hsa-miR-26b-5p hsa-miR-17-5p

microRNA set: KDM4A
